Organism: Homo sapiens
Source: Enrichr library Rummagene signatures
Set type: gene sets mined from supplementary tables of open-access papers
Resource: https://rummagene.com/

Labelled up (29):
ACOT6, BEND5, CD68, DAND5, DRC12, FSCN2, GALNT12, GPR62, HIGD1B, KCNN3, KLF1, KLHL41, MBOAT4, MEP1B, NLRC4, NPPC, PIANP, RNASE4, RTBDN, SEC14L5, SERPING1, SLC22A13, SLC4A5, SLC7A10, SMCO2,
SMIM24, SPINK1, SUSD4, WASF3

Set: PMC8544821-DataSheet 11.xlsx-Int Mg-Up Mp-Down 32-Geneid
Study: PMC8544821
